microRNA set: ubiquitin conjugating enzyme binding (GO:0031624)
Species: Mus musculus
Database: miEAA, GO Annotations indirect mature

microRNAs (62):
- mmu-miR-3473c
- mmu-miR-351-5p
- mmu-miR-15a-5p
- mmu-miR-17-5p
- mmu-miR-204-5p
- mmu-miR-3964
- mmu-miR-5134-5p
- mmu-miR-743a-3p
- mmu-miR-298-5p
- mmu-miR-343
- mmu-miR-27a-5p
- mmu-miR-743b-3p
- mmu-miR-3110-5p
- mmu-miR-467e-5p
- mmu-miR-544-3p
- mmu-miR-125a-5p
- mmu-miR-211-5p
- mmu-miR-144-3p
- mmu-miR-541-5p
- mmu-miR-425-5p
- mmu-miR-22-3p
- mmu-miR-129-5p
- mmu-miR-10b-5p
- mmu-miR-181a-5p
- mmu-miR-301b-3p
- mmu-miR-34b-5p
- mmu-let-7b-5p
- mmu-miR-1894-5p
- mmu-miR-467b-5p
- mmu-miR-9-5p
- mmu-miR-324-3p
- mmu-miR-3064-3p
- mmu-miR-133b-3p
- mmu-miR-3089-5p
- mmu-miR-668-3p
- mmu-miR-465b-3p
- mmu-miR-1199-5p
- mmu-miR-30e-5p
- mmu-miR-124-3p
- mmu-miR-340-5p
- mmu-miR-712-5p
- mmu-miR-3065-5p
- mmu-miR-3069-5p
- mmu-miR-362-5p
- mmu-miR-146a-5p
- mmu-miR-465a-3p
- mmu-miR-5101
- mmu-miR-467h
- mmu-miR-149-5p
- mmu-miR-3084-3p
- mmu-miR-466i-3p
- mmu-miR-3470b
- mmu-miR-146a-3p
- mmu-miR-10a-5p
- mmu-miR-190a-5p
- mmu-miR-543-3p
- mmu-miR-758-3p
- mmu-miR-19b-3p
- mmu-miR-484
- mmu-miR-223-3p
- mmu-miR-26a-5p
- mmu-miR-465c-3p
